Organism: Homo sapiens
Source: Enrichr library Rummagene kinases
Set type: gene sets mined from supplementary tables of open-access papers
Resource: https://rummagene.com/

Genes (753):
AACS, ABCA1, ABCG1, ABCG2, ABHD4, ABI2, ACACA, ACAT2, ACBD4, ACHE, ACLY, ACO1, ACSL1, ACSL4, ACSS2, ACTR5, ADCY5, ADD2, ADIPOR2, AFG3L2, AHCYL2, AIFM2, AIMP1, AK7, AKAP12,
AKT1S1, ALKBH6, ANK3, ANO10, ANXA11, AP1G1, AP1S2, APELA, APOBEC3B, APOBEC3D, APOBEC3F, APOBEC3G, APOBEC3H, ARAP1, ARFGAP2, ARFIP2, ARHGAP1, ARHGAP21, ARHGAP8, ARHGEF39, ARHGEF9, ARL2BP, ARMCX1, ARPC1B, ARRB2,
ARRDC3, ARTN, ASAP2, ASB8, ATF3, ATF4, ATF7IP, ATOSB, ATP6AP1, ATP8A1, B3GAT3, B4GALT4, BAIAP2L2, BARD1, BAZ2A, BCL2L2, BEX1, BEX2, BICDL1, BIN1, BLOC1S3, BMF, BMI1, BMP7, BORCS6,
BRF1, BUB1, C1RL, C8orf44-SGK3, CA12, CABYR, CACFD1, CACNA1I, CACNB1, CADM1, CALHM2, CASP2, CCDC137, CCDC172, CCDC184, CCDC77, CCDC88A, CCND1, CCNG2, CCP110, CCSER2, CD276, CD4, CD46, CDC25C,
CDCA3, CDCA7, CDCA7L, CDHR1, CDKN1C, CDYL, CEL, CENPI, CENPW, CERS5, CFAP410, CFAP95, CFDP1, CGAS, CHAF1B, CHFR, CHP2, CIC, CISH, CLCN6, CLDN10, CLK2, CLSTN3, CNN3, COL2A1,
COMMD3-BMI1, COMMD7, COX6C, CPNE9, CRB3, CRELD2, CRMP1, CSTB, CTC1, CTSL, CTSV, CXCL12, CYB5B, CYP20A1, CYP51A1, CYTH1, DBI, DCAF11, DCAF15, DCAF4, DCAF4L1, DCAF4L2, DDX19B, DDX28, DDX5,
DENND3, DERL3, DET1, DHCR24, DHCR7, DHTKD1, DLAT, DNAH11, DNAJC21, DNAJC7, DOK1, DPCD, DPY19L1, DPYSL5, DUSP5, E2F2, EBP, ECH1, EDN1, EHD1, EIF1AD, ELOVL1, ELOVL5, ELOVL6, EMILIN3,
ENTREP3, EPHA7, EPHB2, ERBB3, ERF, ERG28, ESPN, ESYT2, EXOSC2, EZR, F11R, F2R, FABP3, FABP7, FADS1, FADS2, FAM117A, FAM13B, FAM234B, FANCC, FAR1, FASN, FBLIM1, FBXO22, FBXO27,
FBXO43, FCHO2, FDFT1, FDPS, FECH, FGFBP3, FGFR4, FHDC1, FLVCR1, FMNL2, FOXK2, FOXN3, FRMD5, FUT1, FZR1, G2E3, GALNT18, GCH1, GCLM, GCOM1, GDA, GFM2, GFPT2, GGCX, GGNBP2,
GGT7, GLUL, GNA12, GNAI1, GNE, GNG12, GNPNAT1, GOSR1, GOT1, GPC2, GPR20, GPX3, GSK3B, H1-0, H1-10, HABP4, HADHA, HDHD2, HEBP1, HECA, HES6, HEXIM1, HHEX, HIF1A, HLA-DMA,
HMCES, HMGCR, HMGCS1, HMOX1, HNRNPA1, HNRNPA1L2, HNRNPA1L3, HOMEZ, HPS3, HPS6, HSD17B12, HSD17B7, HSF2, HSP90AA1, HSP90AA4P, HYAL1, IBTK, ICAM5, ICE2, IDH1, IDO1, IFT20, IFT81, IFTAP, IGFBPL1,
IGSF8, IKBKG, IL21R, INHBE, INSIG1, IQCK, IRF2BP2, IRX3, ISCA2, ISY1, ISY1-RAB43, JSRP1, KCNJ4, KCNS3, KCTD7, KDM1A, KDM4A, KDM6A, KDR, KIF20A, KIF3C, KIT, KLF15, KLF7, KLHL13,
KLHL18, KRT18, KRT8, KYAT1, L3MBTL3, LARP4B, LBR, LCAT, LCP1, LDAH, LDB3, LDLR, LEMD3, LGALSL, LIMD2, LIPA, LIPE, LIPG, LMNA, LMTK3, LNX2, LONRF1, LPAR2, LPCAT2, LPIN1,
LRAT, LRCH2, LRCH4, LRP12, LRP8, LRRC34, LRRC8B, LSM14A, LSS, MANF, MAP1A, MAP1B, MAP3K3, MAPK14, MAPK3, MAPK6, MASTL, MAT2A, MBTD1, MCAM, MCCC1, MCL1, MDFI, MDH1, ME1,
MEIOC, METTL23, MICA, MICB, MIEN1, MIMS2, MIPOL1, MKKS, MLF2, MMAB, MNT, MOB3A, MOSPD2, MPC1, MPV17L2, MPZL1, MRE11, MRM1, MRPL49, MRPS21, MRS2, MSANTD3-TMEFF1, MSMO1, MTERF1, MTERF3,
MTHFR, MTHFS, MTRF1, MUC1, MVD, MVK, MXD4, MYADM, MYB, MYBPC2, MYLIP, MYORG, MYZAP, N4BP2L2, NACAD, NANP, NCBP1, NCOA4, NCOA5, NEK8, NELL2, NEU1, NFE2L1, NHERF1, NPC1,
NPC2, NPPA, NQO1, NR1H3, NRBP1, NRCAM, NRDC, NSDHL, NSRP1, NSUN4, NUDT10, NUDT11, NXF1, NXN, NXPE3, OPA3, OPN3, ORAI3, ORMDL2, OSBPL1A, OSBPL9, OVOL1, OVOL2, PACRGL, PAK3,
PALM2AKAP2, PANK1, PANK3, PAQR5, PC, PCDH11X, PCDH11Y, PCDHA1, PCDHA13, PCDHA5, PCDHA6, PCDHA8, PCDHAC1, PCMTD1, PCSK9, PCYOX1, PCYT1B, PCYT2, PDE2A, PDP1, PDP2, PEA15, PEDS1, PEDS1-UBE2V1, PEG10,
PELO, PER1, PER3, PEX1, PEX2, PFKFB2, PGAP6, PGD, PGP, PGRMC1, PHTF1, PHYHIP, PI4K2A, PIK3C2A, PIK3IP1, PIK3R3, PIK3R4, PIKFYVE, PIM2, PIP4P1, PISD, PITRM1, PKIB, PKP4, PLA2G3,
PLAAT3, PLAUR, PLCD1, PLEKHG6, PLEKHO2, PLPBP, PLPP1, PNMA3, PNP, PNPLA3, PNPLA8, POLR2A, POLR2M, POMT2, POU3F1, PPFIA3, PPIE, PPM1E, PPP1R13B, PPP1R9B, PPT2, PRDM5, PRKAA2, PRKCA, PRKD3,
PRPS1, PRPS2, PRR15, PRR22, PRRG1, PRSS8, PRUNE2, PRXL2A, PSMD11, PTP4A3, PTPN1, PTRH2, PYM1, QKI, QPCTL, RAB11FIP2, RAB15, RAB29, RAB33A, RAB35, RAB3C, RAB40C, RAB43, RAB4B, RAB5B,
RABIF, RADX, RASGEF1A, RASSF2, RBBP7, RBM26, RBMX, RCAN2, RCBTB1, RDH11, REC8, RETSAT, RFLNB, RFX3, RGS14, RHPN2, RHPN2P1, RIC8A, RIPK1, RNF130, RNF145, RNF168, RPL11, RPS6KL1, RRP36,
RTN4, RTN4R, RUNDC3A, RWDD2A, SAMD1, SC5D, SCAMP3, SCARB1, SCD, SCN4A, SCN4B, SCNN1A, SEC31A, SELENOI, SEMA4A, SEMA4G, SEMA6A, SENP2, SERAC1, SERPINB8, SEZ6L2, SGK3, SH2B3, SH2D5, SHF,
SIPA1, SKIDA1, SLC12A4, SLC16A13, SLC17A5, SLC19A3, SLC1A1, SLC1A3, SLC20A1, SLC25A1, SLC25A23, SLC25A44, SLC26A6, SLC29A2, SLC2A6, SLC30A1, SLC30A3, SLC31A1, SLC38A12, SLC38A9, SLC39A10, SLC43A2, SLC44A4, SLC45A4, SLC50A1,
SLC5A3, SLC6A15, SLC71A1, SLC7A11, SLC7A8, SLC9A6, SLCO4C1, SLITRK4, SMCHD1, SMIM10, SMIM10L2A, SMIM10L2B, SNCA, SNCAIP, SNX11, SNX2, SNX33, SNX9, SOCS3, SOCS4, SOCS5, SP3, SPAG16, SPP1, SPRING1,
SQLE, SREBF2, SRF, SRSF11, SRSF6, SRSF7, SSBP3, ST3GAL2, ST6GAL1, ST6GALNAC3, STAM, STARD4, STK26, STON1, STON1-GTF2A1L, STRBP, STXBP1, STYX, SUOX, SUSD6, SV2A, SYNGR3, SYNPO, SYT13, TAF1,
TAF1L, TAP2, TAPBP, TARDBP, TBC1D17, TBC1D25, TBL2, TCFL5, TCN2, TDRKH, TFE3, TICRR, TIMM10B, TJP2, TM7SF2, TMEFF1, TMEFF2, TMEM135, TMEM170B, TMEM198, TMEM231, TMEM245, TMEM248, TMEM41B, TMEM43,
TMEM47, TMEM53, TMEM64, TMEM87B, TMEM97, TMTC2, TNFRSF10A, TNFRSF10B, TNFRSF10C, TNFRSF10D, TNFRSF21, TNFRSF8, TNK1, TP53INP1, TP53INP2, TRAFD1, TRIB3, TRIM11, TRIM14, TRIM2, TRMT2B, TSC22D1, TSEN34, TTLL5, TUBA1A,
TUBB2A, TUBB2B, TUBB3, TUBB6, TULP3, TUNAR, TXLNA, TXNRD1, UBAP1, UBAP2, UBL3, UCKL1, UHRF2, URGCP, USP4, USP51, VASH2, VCF1, VCP, VMA22, VPS37C, VSIG10, VSX2, VWA1, VWA5B1,
WASHC2A, WASHC2C, WBP2, WDFY1, WDR33, WDR91, WTAP, WWTR1, YIF1A, YJU2, YPEL1, ZBTB21, ZBTB3, ZBTB7B, ZC3H12A, ZDHHC12, ZDHHC4, ZDHHC9, ZFC3H1, ZFP28, ZFP36, ZFYVE1, ZFYVE21, ZGRF1, ZNF185,
ZNF398, ZNF521, ZNF880

Gene set: PMC7790417-pcbi.1008491.s014.xlsx-IR-gene INSR
Study: PMC7790417
